Transcription factor: SCRT2 (scratch family transcriptional repressor 2)
Species: Homo sapiens
Database: ChEA3 tissue library, muscle
Content: genes co-expressed with the factor in samples of this tissue

Co-expressed genes (300):
NCAN, ELL2P4, USP17L20, SPATA31A1, SPATA31D3, SPATA31E2P, OR8H1, VN1R66P, CNGA2, LPCAT2BP, DUX4L19, SAGE1, USP17L6P, RP11-211N8.6, ZNF92P2, ACTR3BP5, SNX19P1, CXorf66, OPALIN, VN1R33P, OR8J2, OR6C4, U66059.29, MAPK6P2, PABPC1P6,
SLC22A10, RP11-42L13.3, AC009091.1, OR4K1, SLC22A24, WDR64, FMO8P, NOL8P1, CUBNP3, TLK1P1, RP11-287F9.1, SPATA31D1, BRD7P1, TEX13D, CDX4, RP11-748H22.2, SLC22A8, OR5M8, ZFRP1, CT47A11, CT476828.20, OR2J1, UPP2, OR51A4, OR11H12,
RP11-497J7.4, ACTL11P, OR4C11, TRIM67, IL17A, RBPJP7, REXO1L2P, SALL4P2, SLC20A1P1, ZAN, RP11-14J7.7, OR4A46P, KLHL1, TRPM1, AC079355.1, RP11-15H7.2, NEUROD4, HNF4GP1, RP13-238N7.2, GUCY2GP, SPATA31D2P, RTL4, NLRP14, NXF2B, GUCY2F,
RP11-391J13.1, RP13-977E11.1, RP11-353J17.3, ANGPT4, TAS2R16, FGL1, OR4A21P, RP1-172B20.6, ADAD1, ADAM29, RP11-460G11.2, AC009299.4, SH2D4B, CCER1, OR12D2, OR5T1, GOLGA8K, POTEM, PABPC1P13, OR5D3, CHRNA4, TRIM77BP, OR51A7, C8orf74, CTAGE13P,
C4orf50, OR51T1, AC009263.2, CH17-13I23.1, USP17L9P, IPMKP1, GTF3AP6, CT476828.21, CT476828.5, ELL2P3, C2orf78, DUX4L26, MARK2P4, DCAF8L2, MIPEPP2, RP11-498M14.1, LPA, OR52A1, AC005281.1, CLDN10, MAGEB4, KIR2DL4, KCNK10, TRIM60P13, RP11-331G2.6,
C3P1, TEX13C, OTOP2, FRG2IP, SEMG2, RP11-107P7.6, POTED, SPATA31A6, FAM110D, CLUHP4, MZB1, SPZ1, AC018880.1, CDK4P1, OR4G3P, RBM22P6, RP11-56P9.10, MROH2B, SSX6P, POU6F2, ATP13A4, OR5AP2, NLRP13, AGGF1P10, GPRC6A,
SMC1B, DEFB121, TPD52L3, CUBNP1, RP11-526D8.7, CASR, ANKRD26P3, AGGF1P2, TCHHL1, RP11-597D13.7, CHRNB3, MTCO3P39, C13orf42, SLC12A3, RP11-466J24.1, GAD2, CALB1, CACNA1F, GRID2, DOCK11P1, VN2R3P, GABRA1, CTB-118P15.3, OR4S2, GJA10,
NPAP1P6, MTCO1P9, TBC1D29P, TDRD5, BOD1L2, CRISP1, CHIA, S100A7A, UGT2A1, RTP1, RP11-216M21.9, HYDIN, MAP3K19, CCR6, OPN5, ELL2P2, IARS2P1, CRISP2, C2orf69P2, ABCA13, STMN4, FBXO43, RP11-73B8.2, SHISA9, HCFC2P1,
OR6C66P, WBP11P1, AC130464.1, ST8SIA3, SFTPB, ARHGAP42P4, KCNJ10, DEFB118, GABRG3, TKTL2, WFDC8, XKR7, GABRG2, EXOC7P1, PPP1R10P1, PTCHD3, LRRC37A11P, SCN10A, SKINT1L, PRORY, NEGR1, AGGF1P9, POTEC, REXO1L1P, CNTN2,
CTAGE10P, PLCZ1, OTOR, SLC13A1, PSG6, OR10C1, GOLGA6L22, AIFM1P1, AC008132.13, HSF5, IDO2, GRIN2B, TTC39DP, GPR12, MTCO1P1, ABCB11, RP11-606M12.1, SLC5A5, RGSL1, FRMPD2, OR51F1, PPP4R3C, RFX4, OR5M9, ALDH3A1,
AADACL2, TMEM196, CDC27P1, RAD51AP2, CDC27P3, SLC26A5, ABCG5, ADCY10, ABCA17P, GNRHR2, OR52S1P, MOBP, NUTM1, ROCK1P1, RP11-809N15.3, WASF5P, KIAA2012, TCTN1, RP11-10O17.1, DSG4, KRTAP9-8, PATE4, RPSAP34, GOLGA8F, PSG8,
SLC22A25, SLC38A9, RILPL2, UGT8, ZNF72BP, TARS2P1, WTIP, FAM9B, ITPRID1, OR2J3, POU2AF1, IYD, FMO10P, GYG2P1, RP11-153I24.5, TCP10L3, TMEM212, OR8H3, KSR2, PCSK5, NOS2P3, RP11-308D16.2, VWCE, KIF4B, NR2E1
